# POU2F2 (POU class 2 homeobox 2)

Organism: Homo sapiens
Source: ChEA3 tissue library, osteoblast
Content: genes co-expressed with the factor in samples of this tissue

Co-expressed genes (300):
IL1B SP110 IRAK2 CXCL5 TNIP1 AAMP TMEM51 NFKBIE RSAD2 PLSCR1 PDLIM4 CMPK2 PPIF FCMR GCH1 IDO1 SDC1 PRDX2 IFIT1 RIGI GSTO1 UROD CD82 HERC6 AP1S1
COMMD5 OAS1 IFIT3 CUTA CXCL1 IFIT2 GSTP1 B2M UBB KCTD17 IFI35 EHF MCAT WIPI2 OTUB1 TRIM21 PIM2 EMC3 AKR1B1 OAZ1 MX1 GPN2 TUFM PLEK2 CNP
TSFM SCARB1 CXCL10 AEN GLA SLAMF7 SP140 PIK3CD GET3 APBB1 OAS2 NOB1 MRPS34 ETV4 HSD17B14 MRM3 DRG2 UBE2L6 ZC3H12A ATP6V0D1 TIMM50 IRF7 MRPL10 ATP6V0B TSEN34
ART5 RPL18 FLAD1 GPS1 PEX14 COXFA4L3 CUEDC2 SLC25A1 GPANK1 MICB LSM4 SAMHD1 ACY1 GALK1 TARBP2 ADRM1 TMEM222 UQCRC1 RPUSD1 USP18 UBTD1 ST3GAL4 NFKB2 FADD REXO4
NSDHL NRROS MRPL43 RELB ECHS1 RANGAP1 IFIH1 GRHPR ALAS1 STUB1 NINJ1 CXCL3 PSMB8 RBM4 PHB1 IL24 PDRG1 NOD2 FGF12 LY6E USF1 IL11 PMPCA NAT14 UCK1
BABAM1 SNRPB TRAPPC1 ARHGAP18 SUPT4H1 MRPL2 WTAP HMGA1 CCL2 GMPR PPP4C MRPL49 GCK JAGN1 MRPS2 VMA12 MTG1 IFITM1 EIF4BP7 RPL35 NPFFR2 TRMT112 NCBP2AS2 CLTA GNPDA1
NUBP2 AC009237.8 RNF25 SPR TUSC2 PRMT1 C19orf25 TMEM53 ABT1 HDAC1 TRIM14 SORD2P PSMB5 ARSL DAP3 MT1A MANBAL IL1A CNPY3 ATP5MC2 TAP1 TRAF2 RNF5 TCEAL7 CIAO3
IMP3 MRPL38 RPL8 PSME2P2 LAP3 PSMB9 PHB2 NEDD4L UBL7 HHEX RPL27 LPAR3 TBL3 RPL36 CASR XAB2 RNF114 HTRA2 PRPF31 SAP30BP DEDD2 ERC2 AGPAT2 ETNK2 SCO2
NUDC CYP2S1 ATP5MC3 FAM32A MX2 FKBP4 DHX30 SNU13 ALDH16A1 UNC45A GEMIN7 LAMTOR1 SP100 COMMD4 GRB7 MRPL4 RRAD RPS10 YDJC GLOD4 SSNA1 ECE2 QDPR TRUB2 ISG15
DHPS RPL28 AIP GPX1P1 BPNT1 SPATS2 SDHAF4 RPP25L TTC9C H1-0 OSER1 CYC1 OAS3 KATNB1 NOSIP PRR19 RPL14 TBCC EXOSC5 OASL EXOSC7 WWC1 MRPS18B GPSM3 GOT2
SIRPG PSME1 MAP3K11 RPS5 RAB38 AHCY SLC22A4 NMRAL1 ATP6V1F WDR18 TMEM132A MVB12A SLC25A11 H1-10 EGFL7 RPS6KA1 HSPBP1 ORAI1 DCTPP1 SUGP1 BRMS1 SH3BP1 PIN1 NDUFV1 RPL19
RPS3 NDUFAF3 MRPL44 CHCHD2 SPINT1 FSD1 COPE TRAPPC2L LGALS1 CYFIP2 EIF3G MRPL17 SLC25A5 ELOVL7 PUF60 STOML2 IDH3B SLC43A3 RPL18A PPIA DENND2A ATP5MC1 DCTN3 CLP1 FMNL1
